Organism: Caenorhabditis elegans
Source: GTRD 18.06 (part 1 of 3)
Method: at least one ChIP-seq meta-cluster of the factor in the promoter, -1000 to +100 bp from the transcription start site

Bound genes (6230):
21ur-10044, 21ur-10058, 21ur-10079, 21ur-10121, 21ur-10147, 21ur-10208, 21ur-10250, 21ur-10270, 21ur-10289, 21ur-10291, 21ur-10338, 21ur-10364, 21ur-10367, 21ur-10400, 21ur-10411, 21ur-10431, 21ur-10456, 21ur-10461, 21ur-10477, 21ur-10510, 21ur-10530, 21ur-10581, 21ur-10612, 21ur-10615, 21ur-10648,
21ur-1067, 21ur-10679, 21ur-10722, 21ur-10734, 21ur-10777, 21ur-10811, 21ur-10851, 21ur-1087, 21ur-10901, 21ur-10914, 21ur-10927, 21ur-11002, 21ur-11060, 21ur-11069, 21ur-11083, 21ur-11090, 21ur-11110, 21ur-1113, 21ur-11152, 21ur-11168, 21ur-11175, 21ur-11266, 21ur-11274, 21ur-11359, 21ur-11384,
21ur-11392, 21ur-11395, 21ur-11407, 21ur-11431, 21ur-11432, 21ur-11474, 21ur-11490, 21ur-11493, 21ur-11499, 21ur-11529, 21ur-11543, 21ur-11557, 21ur-11559, 21ur-11572, 21ur-11585, 21ur-11589, 21ur-11598, 21ur-11602, 21ur-11604, 21ur-11617, 21ur-11631, 21ur-11680, 21ur-11705, 21ur-11734, 21ur-11799,
21ur-11836, 21ur-11848, 21ur-11937, 21ur-11992, 21ur-12000, 21ur-12013, 21ur-12032, 21ur-12080, 21ur-12086, 21ur-12120, 21ur-12205, 21ur-12215, 21ur-12251, 21ur-12279, 21ur-12286, 21ur-12302, 21ur-12308, 21ur-1233, 21ur-12331, 21ur-12360, 21ur-12369, 21ur-12386, 21ur-12400, 21ur-1241, 21ur-1242,
21ur-12422, 21ur-12444, 21ur-12452, 21ur-12467, 21ur-12468, 21ur-12496, 21ur-12499, 21ur-12501, 21ur-12581, 21ur-12597, 21ur-12657, 21ur-12668, 21ur-12685, 21ur-12719, 21ur-12729, 21ur-12740, 21ur-12748, 21ur-12749, 21ur-12756, 21ur-12798, 21ur-12807, 21ur-12852, 21ur-12881, 21ur-12894, 21ur-12911,
21ur-12922, 21ur-12959, 21ur-12960, 21ur-12994, 21ur-12998, 21ur-13, 21ur-13011, 21ur-13027, 21ur-13033, 21ur-13039, 21ur-13081, 21ur-13122, 21ur-13151, 21ur-13163, 21ur-13184, 21ur-13186, 21ur-13200, 21ur-13201, 21ur-13226, 21ur-13241, 21ur-13253, 21ur-13256, 21ur-1328, 21ur-13302, 21ur-13318,
21ur-13331, 21ur-13371, 21ur-13377, 21ur-13379, 21ur-13385, 21ur-13424, 21ur-13441, 21ur-13444, 21ur-13467, 21ur-13485, 21ur-13539, 21ur-13550, 21ur-13577, 21ur-1359, 21ur-13612, 21ur-13616, 21ur-13651, 21ur-13673, 21ur-13704, 21ur-13712, 21ur-13723, 21ur-13751, 21ur-13755, 21ur-1376, 21ur-13770,
21ur-138, 21ur-13802, 21ur-13851, 21ur-1387, 21ur-13889, 21ur-13946, 21ur-13979, 21ur-13981, 21ur-14023, 21ur-14053, 21ur-14054, 21ur-14129, 21ur-14135, 21ur-14151, 21ur-14191, 21ur-14207, 21ur-14251, 21ur-14252, 21ur-14253, 21ur-14273, 21ur-14287, 21ur-14295, 21ur-14312, 21ur-14318, 21ur-14321,
21ur-14391, 21ur-14405, 21ur-14482, 21ur-14513, 21ur-14537, 21ur-14557, 21ur-14571, 21ur-14590, 21ur-14662, 21ur-14672, 21ur-14678, 21ur-14693, 21ur-14718, 21ur-14745, 21ur-14753, 21ur-14757, 21ur-14765, 21ur-14768, 21ur-14804, 21ur-14806, 21ur-14817, 21ur-14826, 21ur-14854, 21ur-14861, 21ur-14864,
21ur-14903, 21ur-14906, 21ur-14927, 21ur-14930, 21ur-14944, 21ur-14961, 21ur-14970, 21ur-14978, 21ur-15000, 21ur-15001, 21ur-15008, 21ur-15011, 21ur-15024, 21ur-15062, 21ur-15068, 21ur-15083, 21ur-15099, 21ur-151, 21ur-15103, 21ur-15151, 21ur-15186, 21ur-1521, 21ur-15257, 21ur-15259, 21ur-15276,
21ur-15293, 21ur-15294, 21ur-15295, 21ur-15304, 21ur-15306, 21ur-15384, 21ur-15388, 21ur-15407, 21ur-15414, 21ur-15419, 21ur-15445, 21ur-15452, 21ur-15522, 21ur-15544, 21ur-15547, 21ur-156, 21ur-15670, 21ur-15674, 21ur-1572, 21ur-1593, 21ur-1655, 21ur-1661, 21ur-1662, 21ur-1663, 21ur-168,
21ur-1694, 21ur-1815, 21ur-1844, 21ur-1880, 21ur-189, 21ur-1908, 21ur-192, 21ur-1944, 21ur-1984, 21ur-2031, 21ur-2040, 21ur-206, 21ur-2132, 21ur-2138, 21ur-2177, 21ur-220, 21ur-2216, 21ur-2239, 21ur-2267, 21ur-2296, 21ur-2321, 21ur-2323, 21ur-2353, 21ur-2354, 21ur-2376,
21ur-2459, 21ur-2462, 21ur-2469, 21ur-2480, 21ur-2485, 21ur-2599, 21ur-2635, 21ur-2722, 21ur-2732, 21ur-2736, 21ur-2740, 21ur-2749, 21ur-2764, 21ur-2771, 21ur-2786, 21ur-2808, 21ur-2834, 21ur-2859, 21ur-286, 21ur-2893, 21ur-2987, 21ur-3044, 21ur-3045, 21ur-3132, 21ur-3147,
21ur-3150, 21ur-3191, 21ur-3210, 21ur-3242, 21ur-3250, 21ur-3341, 21ur-3351, 21ur-3359, 21ur-3369, 21ur-3388, 21ur-3402, 21ur-347, 21ur-3479, 21ur-3500, 21ur-3510, 21ur-3542, 21ur-356, 21ur-3590, 21ur-3625, 21ur-3718, 21ur-3741, 21ur-3758, 21ur-3774, 21ur-3796, 21ur-3824,
21ur-3826, 21ur-3838, 21ur-3853, 21ur-3865, 21ur-3901, 21ur-3937, 21ur-3993, 21ur-3995, 21ur-404, 21ur-4068, 21ur-4100, 21ur-4109, 21ur-4180, 21ur-4200, 21ur-4224, 21ur-4285, 21ur-434, 21ur-4340, 21ur-4391, 21ur-4409, 21ur-4440, 21ur-4507, 21ur-4564, 21ur-4573, 21ur-4612,
21ur-4615, 21ur-4621, 21ur-4681, 21ur-4707, 21ur-4752, 21ur-4757, 21ur-4803, 21ur-481, 21ur-4820, 21ur-4848, 21ur-4887, 21ur-4917, 21ur-4971, 21ur-4977, 21ur-4995, 21ur-5, 21ur-5007, 21ur-5026, 21ur-5035, 21ur-5104, 21ur-5152, 21ur-5173, 21ur-5229, 21ur-5237, 21ur-5251,
21ur-5252, 21ur-5292, 21ur-5333, 21ur-5354, 21ur-5389, 21ur-5425, 21ur-5629, 21ur-5639, 21ur-5714, 21ur-5716, 21ur-5725, 21ur-573, 21ur-5733, 21ur-5791, 21ur-5825, 21ur-583, 21ur-5867, 21ur-5873, 21ur-5888, 21ur-5998, 21ur-6072, 21ur-6078, 21ur-6081, 21ur-6093, 21ur-6134,
21ur-6138, 21ur-6245, 21ur-6261, 21ur-6263, 21ur-6356, 21ur-6404, 21ur-6423, 21ur-6496, 21ur-6515, 21ur-6521, 21ur-6522, 21ur-6544, 21ur-6561, 21ur-6581, 21ur-6599, 21ur-6618, 21ur-6650, 21ur-6657, 21ur-6659, 21ur-6681, 21ur-6689, 21ur-6715, 21ur-673, 21ur-6736, 21ur-6745,
21ur-6749, 21ur-6793, 21ur-6829, 21ur-6852, 21ur-6860, 21ur-6866, 21ur-6957, 21ur-703, 21ur-7044, 21ur-7143, 21ur-7199, 21ur-7204, 21ur-7206, 21ur-7280, 21ur-7288, 21ur-7304, 21ur-7318, 21ur-7342, 21ur-7367, 21ur-7402, 21ur-7484, 21ur-7490, 21ur-7539, 21ur-7542, 21ur-7554,
21ur-7564, 21ur-7600, 21ur-7625, 21ur-7639, 21ur-7665, 21ur-7680, 21ur-7683, 21ur-7684, 21ur-7749, 21ur-7761, 21ur-781, 21ur-7810, 21ur-7851, 21ur-7876, 21ur-7882, 21ur-7892, 21ur-7899, 21ur-7910, 21ur-7991, 21ur-8003, 21ur-8058, 21ur-8090, 21ur-8099, 21ur-81, 21ur-8108,
21ur-8140, 21ur-8175, 21ur-8177, 21ur-8200, 21ur-8209, 21ur-8225, 21ur-8258, 21ur-8264, 21ur-8297, 21ur-8325, 21ur-8334, 21ur-8450, 21ur-8451, 21ur-8477, 21ur-8481, 21ur-8482, 21ur-8524, 21ur-8564, 21ur-8573, 21ur-8587, 21ur-8591, 21ur-8602, 21ur-8646, 21ur-865, 21ur-8653,
21ur-8713, 21ur-8718, 21ur-874, 21ur-8761, 21ur-8766, 21ur-8796, 21ur-8801, 21ur-8837, 21ur-8851, 21ur-8859, 21ur-8870, 21ur-8879, 21ur-8883, 21ur-8899, 21ur-8907, 21ur-8908, 21ur-8911, 21ur-8914, 21ur-8953, 21ur-9094, 21ur-9107, 21ur-9114, 21ur-915, 21ur-9242, 21ur-926,
21ur-9277, 21ur-932, 21ur-936, 21ur-9380, 21ur-941, 21ur-9413, 21ur-9418, 21ur-9455, 21ur-9472, 21ur-9475, 21ur-9533, 21ur-9548, 21ur-9569, 21ur-9586, 21ur-9606, 21ur-9614, 21ur-9628, 21ur-9650, 21ur-9730, 21ur-9766, 21ur-982, 21ur-9930, 21ur-9934, 21ur-9943, 21ur-9975,
21ur-9987, 21ur-9999, 2RSSE.4, aagr-1, aagr-2, aagr-3, aagr-4, aakg-1, aakg-4, aakg-5, aars-1, aars-2, aat-1, aat-3, aat-4, aat-7, abce-1, abhd-11.2, abhd-12, abhd-3.1, abhd-3.2, abhd-5.1, abhd-5.2, abt-4, abts-4,
abu-13, AC3.15, AC3.5, acaa-2, acbp-1, acbp-8, acd-3, acdh-11, acdh-7, acdh-9, acds-10, acin-1, acl-1, acl-14, acl-2, acl-4, acl-5, acl-6, acl-7, acl-8, acly-2, aco-1, aco-2, acox-1.1, acox-1.3,
acox-1.4, acox-1.5, acox-1.6, acox-3, acp-5, acs-1, acs-11, acs-13, acs-14, acs-17, acs-19, acs-2, acs-22, acs-7, act-1, act-2, act-3, act-5, ada-2, adah-1, adbp-2, add-2, adh-1, adh-5, adk-1,
adm-4, adr-1, ads-1, adsl-1, aex-1, aex-4, aex-5, affl-2, afmd-2, agef-1, agl-1, agt-2, AH10.10, AH10.7, AH10.9, AH9.7, aha-1, ahcy-1, ahsa-1, ain-1, aip-1, aipl-1, ajm-1, aka-1, akap-1,
akap-17A, akir-1, akt-2, aldo-2, alfa-1, alg-1, alg-2, alg-5, algn-5, algn-6, alh-1, alh-10, alh-12, alh-13, alh-3, alh-5, alh-6, alh-8, allo-1, alx-1, aman-2, amph-1, amt-4, angl-1, ani-1,
ani-3, anp-1, anr-12, anr-15, anr-20, anr-33, anr-43, anr-46, ant-1.2, apa-2, apc-2, apg-1, apl-1, apm-1, aprt-1, aps-1, aps-2, aps-3, apy-1, aqp-1, aqp-10, aqp-11, aqp-4, aqp-7, aqp-9,
ard-1, arf-1, argn-1, ari-1.1, ari-1.4, arp-1, arp-11, arrd-14, arrd-18, arrd-19, arrd-20, arrd-21, arrd-22, arrd-3, arrd-7, art-1, arv-1, arx-2, asah-1, asah-2, asb-2, asd-2, asg-2, ash-2, asm-2,
asm-3, asna-2, asp-1, asp-12, asp-13, asp-2, asp-5, asp-6, asp-7, asp-8, asp-9, atad-3, atat-2, atf-4, atf-6, atf-7, atfs-1, atg-16.1, atg-16.2, atg-18, atg-2, atg-9, atgl-1, atgp-1, atic-1,
atm-1, atp-1, atp-2, atp-3, atp-5, atrn-1, attf-2, attf-3, attf-6, atx-2, B0001.3, B0035.13, B0035.15, B0035.19, B0041.8, B0041.9, B0205.13, B0205.9, B0212.t1, B0213.23, B0228.7, B0228.t1, B0244.10, B0244.17, B0244.7,
B0244.9, B0252.1, B0252.5, B0272.3, B0272.4, B0280.21, B0280.22, B0302.5, B0303.17, B0303.7, B0310.12, B0310.9, B0334.12, B0334.17, B0334.20, B0336.12, B0348.1, B0350.73, B0350.t1, B0361.13, B0361.9, B0393.10, B0393.12, B0393.9, B0395.10,
B0395.3, B0410.3, B0412.6, B0412.7, B0414.10, B0432.10, B0457.2, B0457.6, B0462.1, B0462.5, B0491.6, B0495.11, B0495.7, B0495.9, B0507.13, B0507.2, B0507.3, B0511.17, B0523.6, B0546.4, B0564.2, baf-1, bag-1, bar-1, bath-25,
bath-36, bath-40, bath-42, bath-46, bbln-1, bca-1, bcc-1, bckd-1A, bcl-11, bcmo-1, bcmo-2, BE10.7, best-14, best-18, best-24, best-7, bet-2, bgal-2, bicd-1, bigr-1, bir-1, bli-6, blos-1, bmy-1, bop-1,
bpnt-1, brc-1, bre-4, bris-1, brp-1, btb-15, btb-16, btb-17, btb-21, btb-9, btbd-10, btf-1, bud-31, C01A2.10, C01A2.4, C01B10.3, C01B10.48, C01B10.9, C01B7.10, C01B7.9, C01B9.1, C01G10.7, C01H6.3, C01H6.4, C02B4.11,
C02B4.8, C02B4.t2, C02B8.6, C02D4.15, C02D4.16, C02D4.5, C02D5.2, C02D5.4, C02F4.10, C02F4.9, C02F5.12, C02F5.15, C03A3.2, C03A3.7, C03A3.8, C03A7.13, C03B1.13, C03B1.16, C03E10.8, C03F11.2, C03F11.7, C03H12.1, C03H5.8, C04A11.5, C04A11.7,
C04A11.t1, C04A2.11, C04A2.14, C04A2.16, C04A2.9, C04A2.t1, C04C11.13, C04C11.16, C04C11.6, C04C11.8, C04E12.10, C04E12.4, C04E7.7, C04E7.t1, C04F5.9, C04G6.11, C04G6.12, C04G6.2, C04G6.4, C05B10.19, C05B5.2, C05B5.5, C05C10.3, C05C12.4, C05C8.7,
C05C9.10, C05D11.13, C05D12.3, C05D2.12, C05D2.13, C05D2.16, C05D2.8, C05E11.3, C05G5.1, C05G5.7, C05G6.t1, C06A1.9, C06A12.17, C06A12.19, C06A12.3, C06A5.3, C06A6.2, C06A6.9, C06B3.6, C06B3.7, C06B8.15, C06B8.2, C06B8.7, C06B8.t3, C06E1.13,
C06E1.7, C06E2.14, C06E4.3, C06E4.4, C06E4.6, C06E4.8, C06E7.93, C06E8.6, C06G1.11, C06G1.t1, C06G1.t2, C06G1.t3, C06G4.t1, C06H5.6, C06H5.9, C07A12.12, C07A12.14, C07A12.19, C07A12.9, C07A9.14, C07A9.9, C07B5.8, C07C7.3, C07D8.5, C07D8.6,
C07G1.10, C07G1.15, C07H4.1, C07H6.2, C08B11.13, C08B6.2, C08D8.1, C08D8.3, C08D8.6, C08E8.12, C08E8.4, C08F11.13, C08F8.13, C08F8.9, C08G9.9, C09B7.2, C09D4.1, C09E7.7, C09F5.1, C09G1.2, C09G9.1, C09H10.11, C09H10.13, C09H10.5, C10A4.10,
C10A4.13, C10C6.13, C10C6.8, C10F3.15, C10G11.12, C10G11.6, C10G8.9, C10G8.t1, C11E4.11, C12C8.5, C12C8.8, C12C8.t3, C12C8.t5, C12D12.1, C13A10.1, C13C4.12, C13C4.9, C13G3.10, C13G3.6, C13G3.7, C13G3.8, C13G3.9, C14A11.6, C14A11.9, C14A4.6,
C14B1.2, C14B1.3, C14B9.10, C14B9.12, C14B9.13, C14B9.2, C14B9.t2, C14C10.8, C14C11.4, C14C11.7, C14F11.14, C14F11.15, C14F5.10, C14F5.11, C15A11.7, C15B12.4, C15B12.8, C15C6.3, C15C6.5, C15C6.t1, C15C8.7, C15F1.13, C15H11.11, C15H7.10, C15H7.6,
C15H9.13, C15H9.2, C15H9.4, C15H9.9, C16A3.11, C16B8.t2, C16B8.t3, C16C2.10, C16C2.7, C16C2.9, C16C8.17, C16C8.t1, C16C8.t2, C16D9.11, C16D9.12, C16D9.4, C16D9.t2, C16E9.23, C16H3.3, C16H3.6, C16H3.t1, C17C3.1, C17C3.14, C17C3.15, C17C3.22,
C17C3.23, C17C3.3, C17E4.18, C17E7.13, C17F4.7, C17G1.9, C17G10.14, C17G10.7, C17H11.2, C17H11.6, C17H11.7, C17H12.2, C17H12.32, C17H12.35, C17H12.5, C17H12.8, C18A11.13, C18A11.t1, C18A11.t2, C18A3.12, C18A3.14, C18B12.4, C18B12.9, C18B2.4, C18B2.5,
C18B2.8, C18C4.17, C18D1.15, C18D1.20, C18D11.3, C18D4.8, C18E3.3, C18E9.5, C18E9.9, C18F10.7, C18F3.11, C18G1.9, C18H7.11, C18H7.16, C18H7.7, C18H9.6, C23G10.11, C23H4.6, C23H5.15, C24A11.11, C24A11.12, C24A3.4, C24B5.4, C24B9.3, C24F3.2,
C24F3.7, C24G6.10, C24G6.11, C24G6.12, C24H11.13, C24H11.2, C24H11.t1, C24H12.4, C25A1.15, C25A1.16, C25E10.5, C25F6.10, C25F6.11, C25F6.12, C25F6.15, C25F6.9, C25F9.10, C25F9.11, C25F9.14, C25F9.15, C25F9.16, C25F9.5, C25F9.6, C25F9.9, C26B2.12,
C26B9.2, C26B9.5, C26B9.9, C26C6.12, C26D10.4, C26D10.8, C26E1.2, C26F1.1, C26F1.13, C26F1.14, C26F1.3, C27A12.4, C27A2.10, C27A2.t1, C27C12.1, C27C12.4, C27D8.3, C27F2.9, C27H5.2, C28G1.10, C28G1.2, C28G1.8, C28G1.9, C28G1.t1, C28G1.t3,
C28H8.14, C28H8.2, C29E6.14, C29E6.9, C29F3.7, C29F5.1, C29F5.11, C29F7.1, C29F7.2, C29F7.3, C29F7.t3, C29H12.2, C30B5.2, C30C11.14, C30E1.8, C30F12.2, C30F12.4, C30F12.5, C30F2.6, C30G12.2, C30G12.9, C30G4.4, C30H6.9, C31A11.13, C31C9.6,
C31H2.12, C31H2.13, C31H2.4, C31H2.6, C31H5.4, C31H5.6, C32A3.5, C32D5.11, C32D5.14, C32D5.16, C32D5.19, C32D5.8, C32F10.4, C32H11.4, C33A11.2, C33A12.19, C33A12.3, C33E10.1, C33E10.9, C33G3.12, C33G3.4, C33G3.t2, C34B7.1, C34C12.10, C34C12.2,
C34C12.7, C34C12.8, C34D1.14, C34D1.4, C34D1.7, C34D10.1, C34D10.4, C34E10.10, C34E11.20, C34E11.9, C34F11.10, C34F11.18, C34F11.8, C34F6.11, C34F6.18, C34F6.7, C34G6.10, C34G6.11, C34G6.13, C34H4.1, C34H4.2, C34H4.5, C35A11.2, C35A11.4, C35A5.6,
C35B1.2, C35B1.5, C35B8.3, C35B8.6, C35C5.10, C35C5.8, C35E7.4, C36A4.11, C36B1.16, C36B1.6, C36B7.6, C36E6.11, C36E6.2, C36E8.11, C37A2.8, C37A2.t1, C37A5.3, C37C3.16, C37C3.2, C37C3.9, C37E2.8, C37E2.9, C37H5.13, C37H5.15, C37H5.16,
C37H5.5, C38C6.9, C38C6.t1, C38H2.2, C38H2.4, C39D10.1, C39D10.14, C39D10.t1, C39E9.12, C39E9.17, C39F7.5, C39F7.7, C39H7.4, C40H1.2, C40H1.7, C40H1.8, C40H1.9, C40H5.13, C40H5.t1, C41C4.11, C41C4.9, C41H7.10, C41H7.2, C42D4.13, C42D4.17,
C42D8.1, C42D8.14, C42D8.t1, C43G2.25, C44B7.11, C44B7.17, C44B7.t1, C44C1.1, C44C1.6, C44C10.11, C44E12.1, C44H4.12, C44H9.5, C45B11.8, C45B11.9, C45B2.13, C45B2.16, C45B2.3, C45E1.6, C45E1.9, C45E5.1, C45G9.11, C45G9.2, C46C11.5, C46C2.12,
C46C2.2, C46C2.8, C46F11.4, C46F11.8, C46G7.1, C46H11.2, C47C12.8, C47D12.2, C47D2.4, C47E8.4, C47G2.22, C47G2.4, C47G2.6, C48A7.10, C48B4.3, C48C5.t1, C48C5.t3, C48E7.1, C49A9.3, C49A9.6, C49A9.9, C49C3.10, C49C3.21, C49C3.3, C49C3.9,
C49F5.11, C49F8.10, C50B6.13, C50B6.7, C50B8.4, C50B8.6, C50B8.7, C50F4.1, C50F7.5, C50H2.13, C51E3.10, C51F7.3, C51F7.4, C52B11.5, C52B11.7, C52B9.15, C52B9.16, C52E2.2, C52E2.3, C52E2.4, C52E2.5, C52E4.14, C52E4.17, C52E4.8, C52G5.9,
C53A5.18, C53B4.3, C53B7.8, C53C11.2, C53C7.6, C53C7.t1, C53C7.t2, C53C7.t3, C53D5.5, C53D6.11, C53D6.6, C54C6.7, C54C6.9, C54D1.7, C54D10.13, C54D2.14, C54E4.10, C54E4.5, C54F6.19, C54G10.1, C54G10.5, C54G4.16, C54G4.7, C54G7.11, C54H2.10,
C55A6.1, C55A6.10, C55A6.6, C55B6.1, C55B6.6, C55H1.1, C56C10.15, C56E10.3, C56E10.5, C56E6.11, C56G7.4, cah-3, cah-5, calu-1, cap-1, cap-2, capg-1, car-1, cash-1, catp-1, catp-5, catp-6, cav-2, cbl-1, cbp-1,
cbp-2, cbp-3, ccar-1, ccch-1, ccch-3, ccdc-47, cchl-1, ccm-2, ccm-3, cct-1, cct-2, cct-5, cct-7, cct-8, ccz-1, cdap-2, cdc-14, cdc-48.1, cdc-50.B, cdc-6, cdd-1, cdf-2, cdgs-1, cdk-11.2, cdk-7,
cdk-9, cdkr-3, cdl-1, cdo-1, cdr-1, cdr-2, cdr-4, cdr-6, cdr-7, cebp-1, cebp-2, cec-5, ced-11, ced-12, ced-5, ced-9, ceeh-1, ceh-100, ceh-13, ceh-37, ceh-38, ceh-60, ceh-7, ceh-79, ceh-99,
cel-1, cept-1, cept-2, cert-1, cest-1.2, cest-10, cest-13, cest-15, cest-17, cest-2.1, cest-2.2, cest-25, cest-27, cest-3, cest-33, cest-34, cest-35.1, cest-35.2, cest-4, cest-5.1, cest-5.2, cest-9.1, cest-9.2, cfim-1, cgh-1,
cgp-1, cgr-1, cgt-1, cgt-2, cgt-3, chaf-2, chc-1, chch-3, che-10, chil-13, chil-23, chil-24, chk-1, chmp-7, chpf-1, chst-1, cht-6, chup-1, ciao-1, cids-2, cima-1, cisd-1, citk-1, citk-2, ckb-4,
ckc-1, cku-80, clc-1, clc-13, clc-15, clc-2, clc-23, clc-26, cld-1, cld-9, clec-102, clec-104, clec-107, clec-126, clec-140, clec-143, clec-148, clec-150, clec-165, clec-168, clec-169, clec-170, clec-172, clec-174, clec-186,
clec-187, clec-204, clec-205, clec-210, clec-214, clec-218, clec-220, clec-227, clec-23, clec-241, clec-258, clec-26, clec-265, clec-36, clec-41, clec-42, clec-43, clec-47, clec-48, clec-49, clec-5, clec-50, clec-51, clec-54, clec-56,
clec-61, clec-62, clec-63, clec-64, clec-65, clec-67, clec-72, clec-75, clec-76, clec-78, clec-8, clec-83, clec-84, clec-85, clec-86, clec-89, clh-1, clic-1, clip-1, cln-3.1, clp-4, clpp-1, cls-2, clsp-1, clu-1,
cmd-1, cmtr-1, cnb-1, cnc-2, cnk-1, cnnm-2, cnt-1, coa-3, coa-4, coa-5, coel-1, cogc-2, coh-1, col-10, col-103, col-117, col-142, col-144, col-147, col-149, col-151, col-160, col-170, col-175, col-184,
col-185, col-2, col-3, col-38, col-42, col-62, col-63, col-65, col-71, col-88, col-91, comt-2, comt-3, comt-4, comt-5, copa-1, copz-1, coq-1, cor-1, cox-14, cox-4, cox-5A, cox-5B, cox-6A, cox-6B,
cox-6C, cpf-1, cpg-3, cpi-1, cpl-1, cpn-3, cpr-1, cpr-3, cpr-4, cpr-6, cpr-9, cpsf-1, cpt-2, cpt-4, cpz-1, cpz-2, crb-3, crh-1, cri-2, crml-1, crn-6, crn-7, cror-1, cror-2, crp-1,
crt-1, csb-1, csn-1, csnk-1, cTel17.2, cTel55X.1, ctf-4, ctg-1, cth-1, ctsa-1.2, ctsa-3.1, ctsa-4.2, cul-4, cul-5, cup-14, cup-2, cwf-19L2, cyc-1, cyc-2.1, cyd-1, cye-1, cyk-4, cyld-1, cyn-1, cyn-10,
cyn-15, cyn-3, cyn-4, cyn-5, cyn-6, cyn-7, cyn-8, cyp-13A1, cyp-13A10, cyp-13A12, cyp-13A2, cyp-13A3, cyp-13A4, cyp-13A5, cyp-13A6, cyp-13A7, cyp-13A8, cyp-13B1, cyp-14A4, cyp-25A2, cyp-25A3, cyp-29A2, cyp-29A3, cyp-29A4, cyp-32A1,
cyp-32B1, cyp-33A1, cyp-33C1, cyp-33C12, cyp-33C2, cyp-33C3, cyp-33C4, cyp-33C5, cyp-33C6, cyp-33C7, cyp-33C8, cyp-33C9, cyp-33E1, cyp-33E2, cyp-33E3, cyp-34A10, cyp-34A5, cyp-34A7, cyp-34A8, cyp-34A9, cyp-35A2, cyp-35A5, cyp-35B1, cyp-35B2, cyp-35C1,
cyp-37A1, cyp-37B1, cyp-43A1, cysl-1, cytb-5.1, czw-1, D1005.10, D1005.2, D1005.4, D1007.20, D1007.22, D1022.3, D1022.4, D1046.10, D1046.11, D1046.16, D1046.6, D1046.t1, D1053.2, D1053.3, D1054.18, D1054.23, D1054.5, D1054.8, D1086.8,
D2005.4, D2013.11, D2021.5, D2021.6, D2024.14, D2024.15, D2024.4, D2030.2, D2063.1, D2085.7, D2096.14, D2096.5, daao-1, dab-1, dad-1, daf-15, daf-16, daf-19, daf-2, daf-22, daf-3, daf-36, daf-4, daf-5, daf-8,
dagl-2, dao-4, dao-5, dbd-17, dbt-1, dcn-1, dcr-1, dct-16, dct-17, dct-18, dct-6, dct-8, ddp-1, ddx-15, ddx-17, deb-1, decr-1.1, del-5, denn-4, dgat-2, dgk-2, dgn-1, DH11.2, dhc-3, dhhc-1,
dhhc-10, dhhc-2, dhhc-7, dhhc-9, dhp-1, dhrs-4, dhs-13, dhs-14, dhs-18, dhs-2, dhs-20, dhs-21, dhs-23, dhs-25, dhs-26, dhs-27, dhs-28, dhs-3, dhs-30, dhs-4, dhs-6, dhs-7, dhs-8, dhs-9, dhsl-4,
dif-1, din-1, dip-2, disl-2, dkc-1, DL2.2, dlat-1, dlat-2, dlc-1, dld-1, dlg-1, dlgr-1, dlhd-1, dlk-1, dna-2, dnbp-1, dnc-1, dnj-1, dnj-10, dnj-11, dnj-12, dnj-13, dnj-14, dnj-19, dnj-20,
dnj-22, dnj-28, dnj-29, dnj-5, dnj-7, dnj-9, dnpp-1, dnsn-1, dod-19, dod-21, dod-22, dod-23, dod-3, dod-6, dot-1.1, dpf-3, dpm-3, dpsm-1, dpy-10, dpy-2, dpy-22, dpy-23, dpy-27, dpy-3, dpy-6,
dpy-8, dpyd-1, drap-1, drd-1, dre-1, drh-3, drr-1, drr-2, dsc-4, dsh-2, dur-1, dut-1, duxl-1, dvc-1, dyf-2, dyn-1, dys-1, E01A2.9, E01G4.3, E01G4.7, E01H11.6, E02C12.10, E02C12.12, E02C12.6, E02C12.8,
E02D9.1, E02H1.1, E02H9.2, E03E2.2, E03E2.t1, E03H4.8, E03H4.9, E04F6.17, E04F6.6, ears-2, eas-1, eat-16, eat-17, ech-1.1, ech-1.2, ech-2, ech-4, ech-5, ech-6, ech-8, ech-9, ecps-1, edc-4, eea-1, eef-1A.1,
eef-1B.1, eef-1B.2, eef-1G, eef-2, eel-1, eelo-2, efk-1, efl-1, efl-3, EGAP1.1, EGAP9.3, EGAP9.4, egg-5, egl-13, egl-21, egl-30, egl-4, egl-44, egl-9, ego-2, ehs-1, eif-1, eif-1.A, eif-2Bbeta, eif-3.C

Factor: nhr-28 (Nuclear hormone receptor family member nhr-28)
